ORM2 (Homo sapiens): relations recorded in curated interaction databases

ORM2 interacts with CDKN1B (BioGRID) [PMID 33961781]; CYP39A1 (IntAct/BioGRID) [PMID 21988832]; FOXO1 (BioGRID) [PMID 36964488]; GDPD1 (IntAct/BioGRID) [PMID 26186194, 28514442, 33961781]; GNG8 (BioGRID) [PMID 33961781]; HNF4A (BIND) [PMID 14988562]; KLK10 (BioGRID) [PMID 33961781]; MATN2 (BioGRID) [PMID 33961781]; ORM1 (IntAct/BioGRID) [PMID 28514442, 33961781]; P2RX6 (BioGRID) [PMID 33961781]; PHF11 (BioGRID) [PMID 33961781]; PPP2R2B (BioGRID) [PMID 33961781]; PRDX6 (BioGRID) [PMID 21988832]; RHBDD1 (BioGRID) [PMID 33961781]; SCGB1D1 (BioGRID) [PMID 33961781]; STK3 (IntAct/BioGRID) [PMID 21988832]; UBE2U (BioGRID) [PMID 33961781].